# Glucocorticoid Deficiency With Achalasia

Organism: Homo sapiens
Source: Harmonizome dataset DisGeNET Gene-Disease Associations
Set type: disease
Association: gene-disease associations curated from genetic association studies
Measurement: genetic association by data aggregation from genome-wide association and other genetic association studies

Genes (17):
FTH1 GMPPA TSHR NR5A1 MC2R PACC1 MRAP POMC SGPL1 AAAS IGFALS RGPD2 GH1 TRAPPC11 SMARCD1 AGFG2 SOD1

Link: https://www.disgenet.org/browser/0/1/0/C0271742
